# RISC complex assembly

Organism: Rattus norvegicus
Source: Gene Ontology annotations
Aspect: biological process
Evidence codes: IEA electronic annotation; ISO sequence orthology; ISS sequence or structural similarity

The process in which a single-stranded small RNA is incorporated within the RNA-initiated silencing complex (RISC). The assembly includes the maturation of the small RNA, the stabilization of the complex by accessory proteins of the RISC complex, duplex separation and the release of the second strand, forming a base-pairing complement complex that mediates gene silencing by small RNA.

Genes annotated directly (3):
- Adar (adenosine deaminase, RNA-specific): acts upstream of or within, ISO
- Clp1 (cleavage factor polyribonucleotide kinase subunit 1): involved in, ISS; IEA; ISO
- Tsnax (translin-associated factor X): involved in, ISS; IEA; ISO

Genes annotated directly: involved in, IEA; ISO (5):
Ago3 Dhx9 Tarbp2 Ago1 Ago4

Genes annotated directly: involved in, ISO (4):
Dicer1, Prkra, Ago2, Tsn

Identifier: GO:0070922
Parent terms: is a protein-RNA complex assembly; part of regulatory ncRNA-mediated gene silencing
